Organism: Homo sapiens
Source: ChEA3, GTEx co-expression library
Content: the 300 genes whose expression follows the factor's most closely across GTEx samples

Co-expressed genes (300):
ZNF814, ZNF549, BRICD5, RAB37, ZNF547, ZNF776, ZNF551, PRKCZ-AS1, PISD, GIT2, ZIK1, PHTF1, ZNF211, CCDC88B, ZNF154, XKR7, ZNF382, KPTN, SFI1, VN1R1, TMEM229B, CBFA2T3, PTPN4, TMEM266, GRIPAP1,
INPP4A, RPAP2, CHD7, VSX1, LINC00304, ZNF419, CRTAM, MTCL1, TMEM145, SPRY3, HINFP, BARHL2, DFFB, KCNK9, PPFIA4, EN2, MYT1, CAMKK2, KCTD2, FGF17, C20orf204, CNPY1, WSCD2, ZIC5, CLDN9,
ZIC2, ZNF182, TMC2, GRIN2C, CCDC175, ZIC3, UBASH3B, ZIC4, ALS2, MADD, CAPN10-DT, DEF8, TRIM11, PRANCR, PPIP5K1, UNCX, POLB, CACNA1A, SHISA8, ZBTB18, MMP24, TRMT9B, RBFOX3, GRM4, TRIM67,
EPB41, SRRM3, KCNC1, SLC35F4, PRR35, CBLN1, MAPK8IP3, STRC, SRRM4, NEUROD1, MGRN1, TUBA8, ZNF222, AKAIN1, PKD1, ACBD6, SBK1, FLT3, KLHL22, GABRA6, GABRD, BARHL1, MIR124-1HG, LCN8, CBLN3,
MTCL2, ZNF493, PAX6, TMEM81, KCNAB3, AP4B1, CCNP, TMEM178A, CAMK4, SEC31B, TLX3, CELSR3, POLR3F, SLC8A2, LIN7A, ZFYVE28, LY6G5C, PSPN, STXBP5L, MATCAP1, CHN2, NPTX1, ZNF30, MARCHF9, ZBTB46,
CDH15, RBM4B, KLHL3, LINC02054, ZIC1, PPP1R3E, ETV1, ASIC3, ZNF337, DGCR5, KIAA0513, DISP2, LRRC74BNL, CROCCP3, GRM1, HPCAL1, KCNT1, UBAP1L, VPS53, MCM3AP-AS1, ADAM11, CRYGS, TNFRSF25, SLX4, ORAI2,
LDLRAP1, MTG2, OTX2, GRIK2, ENO2, MAMDC4, GACAT2, GALNT9, ZNF285, SHF, TLE2, PCDHGC4, ADAM22, CARMIL3, NREP, NDUFA6-DT, USP3, GPAT4, AMER3, KAT8, PHEX-AS1, CLK4, PCBP3, MDGA1, RNF112,
TDRKH-AS1, MICAL2, SYT2, C10orf95-AS1, TFAP2E, ZP2, NRXN3, SLF1, LETM2, UNC80, SLC2A11, NRXN2, PPP2R5B, ZSCAN30, TARBP2, CTNNA1, SPTBN4, PTK2B, CLVS2, MORN1, NEUROD2, ADAM20P1, MCF2L, NPRL2, PCLO,
MPHOSPH9, CAMTA2, TMEM120B, FGF3, SCN2A, RGS11, ZNF175, ACD, TIAM1, SLC6A7, PAXIP1, TMEM175, CNTN6, MEGF11, GPR137C, ZNF346, MARK3, CA10, SYT4, PRRT2, FAM13A-AS1, NAA40, ZNF418, KCND2, FSTL5,
SYNE1, OSGEP, LINC01772, KLC2, TRIM9, KCTD6, GNG12, ZNF772, CDH22, CECR2, ACAP3, PCDHA8, ZNF253, RBM15-AS1, CRTC1, AJM1, EME2, WRAP73, HECTD4, FAM131C, SLC36A1, CKMT1B, SMG1P7, JAG1, MAST1,
YPEL4, TMEM132E, FAM153CP, AP3B2, LINC02010, ST8SIA5, CCNJL, CADPS2, CTBP1, PLK5, CELF1, ZNF75A, CDH18, ZNF653, DENND4B, ARK2C, FGF9, RNF146, DIRAS2, ZNF862, CACNG2, ZNF702P, PKNOX1, PPIAL4G, ZGLP1,
SH3GL2, SCRT2, RIT2, OR1F1, ZNF235, TENM1, ANKLE1, ABCG4, LINC02693, TBC1D31, SLC9A5, KCND1, TMEM151B, ZNF780B, TUBGCP6, KCNC3, CERS5, NUDT17, EML6, CTTNBP2NL, WFIKKN1, MIR600HG, TMEM161B-DT, SEPTIN10, SSPOP

Transcription factor: ZNF671 (zinc finger protein 671)
